Organism: Homo sapiens
Source: Human Phenotype Ontology gene annotations

Genes with this phenotype in their diseases (3):
- GATA3 (GATA binding protein 3): Hypoparathyroidism-sensorineural deafness-renal disease syndrome (ORPHA:2237, frequent)
- CHD7 (chromodomain helicase DNA binding protein 7): CHARGE syndrome (OMIM:214800)
- TBX1 (T-box transcription factor 1): DiGeorge syndrome (OMIM:188400)

Phenotype: Parathyroid hypoplasia
Developmental hypoplasia of the parathyroid gland.
Identifier: HP:0000860
Synonyms: Small parathyroid glands; Underdeveloped parathyroid glands
Parent terms: is a Parathyroid dysgenesis
